Experiment (factor, cell type, genome): GATA3 SKNSH HG19
Species: Homo sapiens
Database: ChEA3, ENCODE ChIP-seq library
Content: genes bound by the factor in one ENCODE ChIP-seq experiment

Putative targets (1057):
MELTF, RNF145, UTS2B, ITGBL1, MAPK14, RPL23, SLC39A10, SPRY2, RNF152, SMYD1, IVL, KCNK2, RTN4, ZNF462, EPGN, RIGI, SKA3, TRIM25, OMD, SNAP25, UGT2B4, SLC35E2A, RGS4, VIM, TSEN15,
RNF149, AGO2, MIR1245B, H1-6, STC1, LEO1, COLEC12, TNFSF18, CAV2, GLG1, SHC3, MSC, BCL10, MIR1252, IREB2, PLEKHA2, IFIT3, MED1, TTLL7, GBP2, MACROD2-AS1, SNORD114-20, F2RL1, SPINK4, ADAM9,
MYO1B, DCAF17, SYTL2, AKT3, MIR1284, BDKRB1, TRIB2, NUDT9, RBM15, SNORD96B, NEK7, SERPINA6, LARP6, IL7R, STING1, IFNK, DKK1, UBA3, RRAD, RGS20, RARA, CDC42EP3, PEAK1, NR2F1-AS1, NRAP,
TAS2R41, YOD1, NHEJ1, LMCD1, NR1D2, ANKRD65, GPX4, MIR181A1, UBA5, MICAL2, ETV1, RANGAP1, PFKFB2, SVOPL, RPSAP52, CRIP3, H4C12, ATP2C1, MIR4472-2, CDK17, PLAC8, DNM3OS, SH2D4B, SLC22A24, VCAM1,
PDCD1LG2, ITGA3, SLC26A11, BFSP1, PKD2, TXNRD1, MIR4289, ABCC2, HTR4, PLCXD3, SLC26A8, H4C3, ALKBH8, ADAMTSL1, SLC44A1, COL11A1, EXT1, MROCKI, ZNF792, AP3M2, KRT33B, ZNF736, FHL2, FOS, MIR4529,
NDUFC2, MAGI3, DCTN1, LRRC28, PNMA1, ATP13A3, IER5, CPOX, ASIC3, ANXA3, IRAK2, TCEAL1, KCNJ15, DMBT1, RUNX1, HAND2-AS1, CSRNP3, MIRLET7A2, DPYSL3, MIR1293, SLC25A15, TENM4, TP53BP1, RAB20, KLF10,
LRRC3C, OR2AT4, SNORD58B, RALA, PTPRB, GCNT1, AAGAB, APOBEC4, INPP1, ERGIC2, LIX1, SNORA15, NFKBIA, TNPO2, CAMK2D, CAPN1, RHBG, RHBDD2, SHTN1, SLC37A3, ALDH4A1, PCED1B, GEMIN8, MIRLET7BHG, CGA,
CITED2, ERRFI1, FCRLA, HMG20B, AHNAK2, ANKFY1, SNORA58, SLC16A1, STARD9, OSR1, PLEKHG4, SH3RF1, TCEANC, PIEZO1, CHIC2, ELOVL4, HCFC1R1, CLPB, DNAJA1, SEMA3C, PAM, EWSAT1, PDE3A, NEK6, BCAT1,
TSLP, ZSCAN26, DLGAP1-AS1, EMP1, MIR2116, TEX14, CIP2A, VPS11, MIR942, LINC00189, CKS1B, MIR4308, FZD6, H4C8, DENND5B, MYOT, PADI2, VIP, SLC38A2, MIR3179-3, CTNNAL1, RBPJ, MIR23A, FAM204A, NAA38,
MIR3170, ZFPM1, VASN, ZNF608, FAM186A, MYCT1, ZNF76, RBM39, SMURF2, BCRP2, MIR554, SPATS2, SOCS2, EPHX2, MEIS2, MIR4733, VAPA, VEGFC, UGT1A6, BNC1, NDUFAF4, TLE3, WDR77, FBXO43, HTR1D,
GPR45, MIR3660, MED13L, SDCBP, ZNF367, BICC1, ELK3, ACKR4, PLEKHH2, C1QBP, COQ8B, SRI, MIR199A2, EPB41, ATF6, CFI, CNST, ADGRG6, MTMR14, LINC00486, BAZ1A, SYTL3, ZFAND3, MARCHF4, PPARD,
KRT19, IRF2BPL, KLHL36, H4C11, ATP1A4, C1QTNF7, CLN8, AKAP1, FBN1, PEX3, BNC2, MIR3941, ZMYND11, STXBP5, PIK3CA, FLNC, RBM27, KBTBD6, SERPINA3, MIR4657, MIR605, NOL4, PTGR2, CCDC150, SLFN5,
TNRC18, KIAA2013, ADAMTS14, MIR4636, LINC00525, H4C4, TSPAN18, CRYGC, MIR938, MIR548AC, SNORD58A, DLC1, PI16, MIR4483, DNAH8, OGT, MIR24-2, ADORA3, GCNT2, GALNT3, FOSL2, MIR3179-2, RMDN3, COL3A1, MIR4462,
SNORD114-23, ZNF669, UBALD2, PHACTR1, INSL6, DDX41, SNAR-E, HES1, ST7-OT3, HNMT, SH3BP5, UVRAG, TLE1, ACP3, COPS6, MIR548AD, GMCL2, CHD6, MAP3K7, INTS12, GULP1, PITPNC1, FRS2, MIR1305, TIPARP,
DZIP3, TPD52, FMNL3, HSD17B3, DIABLO, SGK3, LCMT1, LETM2, CRIP1, ANKRD1, HMGA2, MAK16, KTN1, GPR183, FRMD6, AGPAT4-IT1, MIR3193, TRAM1, ATXN1, SPARC, DOCK11, STRA6, SAMD4A, SMARCA5, FBXL4,
BIVM-ERCC5, GREM2, FBXW11, GARIN2, NOP14, PRDM10-DT, EYA1, NF1, GEM, CDH11, AAK1, BCL6, KMT5C, IGFBP3, MLH3, KRTAP2-4, ARHGAP18, CHD9, LMO7, PICALM, NEGR1, NEK1, RAD51C, HSPA5, MIR3926-1,
IL21, DAW1, FAP, KLHL5, IFFO1, MIR1278, OLFML3, MIR3646, ITGA2, MIR3654, KL, TOMM34, ASPM, LRRC2, MIR4280, LGI1, UPF3A, ABLIM1, NF2, PPA1, DYNLT1, GNRH1, RTL9, GFRA3, THAP3,
ASB5, SNORD114-22, ABHD3, PJA2, CRIM1, GPCPD1, IFNGR2, ECM2, H1-4, NCRUPAR, TRIM59, CEP85L, RNASE7, SCOC, MMP12, COG1, SHC1, METTL21C, CDKL1, TNS1, ST3GAL2, PLD1, IL23R, RPS26P11, AQP5,
SMAD7, NAALAD2, SLC22A5, SNORD114-21, GNAQ, ARHGAP12, COTL1, PATJ, TMT1A, XG, YLPM1, MAD2L2, DENR, PLA2R1, VIT, GRWD1, STON1-GTF2A1L, SCT, H2AC4, TEAD4, APPL1, SFXN3, PSAP, NDUFV3, MIR4492,
TFB2M, LSAMP, PLA2G4D, EIF3B, ARHGAP29, ANKRD13A, DIPK1B, MIR3909, SELE, POPDC3, MMS22L, TARDBP, HIVEP3, H2BC5, ACTR1B, HDAC7, RNU11, ACY3, AHNAK, GALNT1, TSPAN5, DDR2, ATP5PB, RRBP1, JAKMIP2,
TTC19, USP22, JUP, GPC6, PCDH18, MIR3658, GADD45A, TNFRSF19, CALHM4, ATF7, ADAMTS6, CD164, MDH2, MIR3936HG, ADAMTS12, C7, SGSH, PLEKHB2, STON1, INO80, GUCA1C, ENTPD7, PLAU, RPL17, LINC00184,
CLCN3, DAB2, MIR155, VOPP1, HAND2, DUSP4, NECAB1, MBNL1-AS1, CXCL2, MSRB2, ZBTB18, SNORD1B, ORMDL3, BRWD1, HSPA4, HECW2, ZBTB7B, RUSC2, EDN2, MGP, TMEM154, MIR873, SLC1A5, NHLRC4, IFIT1,
PTPRG, FAM20B, ART4, DHFR2, POPDC2, MYORG, PRRT4, MPP4, NEMF, ARL6IP5, MRPL57, MBNL1, COL14A1, DEPDC7, MTRF1L, TIPARP-AS1, BRIP1, MIR125B1, ITPKC, ARHGDIB, BUB3, PIF1, TRPS1, ARSJ, GAL3ST1,
MIR4703, PCOLCE2, KRT18, FRMD6-AS1, DDX60L, FDFT1, RARB, NPC2, RFESD, TSEN34, CHML, LDHAL6A, LATS1, PDZD7, STYXL1, ABLIM3, PLD5, MALAT1, FST, DMRTA2, FLACC1, ENAH, RASSF3, HRH1, MANSC4,
GPR39, RHCG, TOM1L1, MFAP4, CDRT4, GMFB, NECTIN3, SYNPO, NTNG2, LY6K, MIR181B2, MIR3117, H3C2, ASAP1, SNAI2, KIN, AP2A2, ADAT2, KRT7, BHLHE41, MALT1, HAO1, NECTIN3-AS1, CDH18, SPRED2,
DERA, CLDN12, MIR4724, CDK15, CA5B, MIR3926-2, AMOTL2, STK39, SNORD11, NPAS2, HAVCR2, CD63, PIP4K2A, FBXO11, SNX29, RPS19, LARP1, SOX5, PLCXD2, MIR3148, RIPK2, FLRT2, ZNF503-AS1, TBC1D2B, TPMT,
MIR1207, S100A11, KRTAP21-3, CDC42EP4, MIR4470, TMEM88, RNF115, SLC7A11, CTHRC1, MIR30A, SCARNA27, JCAD, GBP4, SUMF2, SLC45A4, ZCCHC2, WDR74, EN1, LDHAL6B, SNORD58C, RASA3, SNORD1A, PTPN13, ZBED2, MIR4803,
JARID2, ATG4C, IQCH, FAM53C, NOCT, REXO2, CCNH, SCN8A, BZW1, IL31RA, LINC00327, MIR4439, GNG2, RNU4ATAC, MIR218-2, EPS8, PHF6, ARID5B, RUNX1T1, USP53, TNC, SULT1E1, MAB21L1, KDM2A, LYPD1,
TPM1, SH2D7, STK40, THOC6, DACT1, BRD3, OLFML2A, PKIA, AIM2, ZSWIM7, TFPI, TMEM65, CILK1, ERCC6L2-AS1, NUDT7, NDUFV2, TGFBR2, MIR1245A, PRDM10, STAMBPL1, SIRT4, SNORD114-24, ANGPTL4, IL9R, LINC00174,
PALMD, OXR1, GLIPR1L2, FAM184A, ASPH, MARCKS, NEAT1, RNF182, RPL23AP32, EDN1, MIR181B1, MIR32, TMEM205, TPBG, TMIGD1, APOLD1, CLU, DNM1L, TLR6, HRCT1, IL36R, DIS3L, MIR4774, KMT2A, KLHL6,
MIR4785, FSCN1, LYPLAL1, FBXO10, ZBTB25, PRDM4, STRIP1, MIR4677, ATP6V0E1, TMEM51, GATA3, WASHC4, AKAP5, ID2, TMEM158, NAB1, LTBP3, LINC00114, ID3, IL4, DUSP2, MYC, COX17, MIR583, LINC00460,
BANP, GIPC2, ISOC2, COG6, MAP2K3, FAM110A, ERCC1, ST3GAL6, FGGY, TIPE3, MIR128-1, LRRC70, IRF6, COL19A1, IFI16, NFATC2, DPP4, ZFHX4, SNORD35B, PHKG1, IGFL4, DGKB, HHAT, CRYBG1, TM4SF1,
GNG11, COX7B, SH3D19, RIN3, NDUFC2-KCTD14, STAMBP, TANK, MIR563, COL1A2, BSG, CCN1, TYW3, PARP4, EPS8L3, BCL9L, DPP9, CASD1, JKAMP, MIR21, MAPRE2, SNORD104, GPRC5A, RFC3, PTPRH, TGFB2,
GSTP1, NSUN3, CXCL8, NR2F1, MIR759, MIR27A, ARMC9, PKM, ANXA2, MIR1288, FRMD5, CACNA2D3, CHI3L2, UCHL1, DST, PFN4, PIKFYVE, PPEF1, SALL4, ZNF814, ZNF93, KLC2, DNAJB4, RCN1, LINC00548,
MIR3668, SIX1, MBOAT7, ATP5F1C, IL13, SNORA50C, STX1A, PRR7, SGPL1, RBMS3, CCDC80, POLR3C, ISCA2, SEPSECS, CCN2, S100A10, MMP2, MESTIT1, NNMT, ARID1A, HIVEP1, LRRFIP2, MIR623, NSUN6, TUBGCP5,
ITGAV, SPCS3, FAM124B, KRT80, TBX3, TFE3, CPA4, ST6GALNAC3, PLA2G4F, PCDH17, RPS11, LIPG, GPR85, CPA5, MIR3973, HSPB3, RNF103, PLPP4, GCH1, ANXA1, WBP2, BCAP29, MIR3978, LINC00161, ABHD2,
CTXN1, HINT1, SULT2B1, RANBP6, PKIG, UPF2, FER1L6-AS1, ME3, MIR620, MIR4708, TM4SF4, C5, FAM131A, MFAP2, OR2C3, VEGFD, VCL, METTL8, GPR22, GTF2IRD1, CAV1, PAPPA, HTR2B, TSPYL4, PPARGC1A,
SLC35E2B, DNTTIP2, OR2F2, ZNF737, MIR23C, SH3RF2, ISL1, KTN1-AS1, MIR320C2, SCHIP1, CCDC63, RASAL2, MYT1L, FAM32A, PLEKHA6, CTPS1, PALS1, KLF6, SYF2, HUWE1, GPR87, SNORD103C, GARIN3, FBLIM1, PAPSS2,
PRDM11, UBTF, ADGRD1, CD226, TFAP4, CA12, ZNF787, DDAH1, ZNF823, GAREM1, RIPK4, MIR3179-1, RASGRP3, LAMB3, ANTXR2, NRP1, GDPD4, HTR7, XGY2, MT2A, SLC5A11, NXPE3, SH3BP5L, BHLHE40, TMEM212,
TUBG2, TBL1X, CYB5D1, CRYZ, RPN2, GRK4, SLC2A2, CCL2, YEATS2, SLITRK6, ID1, ANKRD2, TTC39C, CDK12, DCN, PEX7, MIR3936, SCMH1, MIRLET7I, TEAD1, CDK14, NBN, ZZZ3, SPRR2A, PTPN14,
SNORA70E, CA14, PHF10, RASSF8, GSTCD, EHBP1, SMC3, RAI14, LAMB2, BCAR3, AMACR, LNPK, QPCT, TMEM233, ECSIT, SOCS6, CFAP97, SRP72, PI15, MSANTD4, GMPPA, TEKT3, MIR34C, IGFN1, TNFRSF12A,
C1QTNF6, MIR769, LUM, GAS1, ABCA12, LOXL1, NOXRED1, AEBP2, MIR4469, SNPH, UACA, IBTK, SHPRH, DUSP5, HIVEP2, GJA1, GABRA3, MAPK10, NUAK2, VPS45, ZFP36L1, DCTN6, SVEP1, MCC, ELOVL5,
EFHB, PLPP6, CCDC159, IKBKG, DNAJB8, MAPK13, NEXN
